Gene set: LFQvsDDA-LFQonly compare DDA vs MQ
Species: Homo sapiens
Database: Enrichr library Enrichr Users Contributed Lists 2020
Set type: gene lists contributed by users
Resource: https://maayanlab.cloud/Enrichr

Genes (701):
ABHD10, ACAA2, ACADVL, ACAT1, ACLY, ACO1, ACOT7, ACTA1, ACTN1, ADAR, ADD1, ADH5, AHCY, AHSA1, AIFM1, AIMP2, AK2, AKAP12, AKR7A2, AKR7A3, AKR7L, ALDH18A1, ALDH1B1, ALDH1L2, ALDH2,
ALDH3A2, ALDH7A1, ALG13, ALYREF, ANP32A, ANP32B, ANP32CP, ANXA11, ANXA3, ANXA4, ANXA5, ANXA6, AP1B1, APEX1, APOC2, ARF1, ARHGDIA, ARPC2, ARPC3, ASNS, ATAD3A, ATAD3B, ATAD3C, ATIC, ATP1A2,
ATP6V1B2, ATXN10, BAG2, BANF1, BCCIP, BCLAF1, BOLA2, BOLA2B, BRF1, BSG, BTF3, BUB3, C1QBP, CACYBP, CAD, CALD1, CALM2, CALR, CALU, CAMKK2, CAND1, CANX, CAP1, CAPNS1, CAPRIN1,
CAPZA1, CAPZA2, CARHSP1, CBX3, CCT3, CCT4, CCT6A, CCT7, CCT8, CD44, CDC42, CDC42BPB, CDHR1, CFHR1, CFHR2, CHAMP1, CHCHD2, CHCHD2P9, CHORDC1, CIRBP, CKAP4, CKB, CLIC1, CLTC, CMPK1,
CNDP2, CNN2, CNN3, COPA, COPB1, COPE, COPG1, COPS5, CORO1C, COTL1, COX17, COX4I1, COX5B, COX7A2, COX7A2P2, CPOX, CPSF6, CRABP2, CRIP1, CRKL, CROCC, CS, CSDE1, CSE1L, CSNK2A1,
CSNK2A3, CSTF2, CTBP1, CTNND1, CTSB, CTTN, CUTA, CYB5B, DAD1, DAP3, DBI, DBN1, DBNL, DDAH2, DDB1, DDOST, DDT, DDTL, DDX1, DDX17, DDX39B, DDX3X, DDX5, DECR1, DENR,
DHX15, DHX9, DLAT, DLD, DLST, DNAJA1, DNAJA2, DNAJB11, DNM2, DPP3, DR1, DRG1, DSTN, DUOX2, DYNC1H1, DYNC1I2, DYNLL1, ECH1, ECHS1, ECI1, EEF1A1, EEF1A1P5, EEF1B2, EEF1D, EIF2S1,
EIF2S3, EIF2S3B, EIF3B, EIF3D, EIF3F, EIF3G, EIF3H, EIF3I, EIF3L, EIF3M, EIF4A1, EIF4A3, EIF4B, EIF4G1, EIF4H, EIF5, EIF5A, EIF5AL1, EIF6, ELAVL1, EMG1, ENOPH1, ERH, ERLIN1, ERN1,
ERP29, ESD, ESPNL, ETFA, ETFB, EWSR1, EZR, FABP1, FASN, FAT4, FAU, FBL, FDPS, FEN1, FIS1, FKBP3, FKBP4, FLNB, FSCN1, FUBP1, G3BP1, G6PD, GALE, GART, GDI2,
GFPT2, GGCT, GLO1, GLOD4, GLS, GMPS, GNB1, GOT1, GOT2, GRB2, GRPEL1, GSR, GSTM3, GSTO1, HADH, HADHA, HBA1, HBA2, HDAC1, HDGF, HDLBP, HERC2, HINT1, HINT2, HMGA1,
HMGA2, HMGB1, HMGN1, HMGN2, HNRNPA0, HNRNPA1, HNRNPA1L2, HNRNPA1L3, HNRNPA3, HNRNPAB, HNRNPC, HNRNPCL1, HNRNPCL2, HNRNPCL4, HNRNPD, HNRNPDL, HNRNPF, HNRNPH1, HNRNPH3, HNRNPL, HNRNPR, HNRNPU, HPRT1, HSD17B10, HSD17B4,
HSP90AB1, HSP90AB3P, HSPA1B, HSPA4, HSPA9, HSPE1, HSPH1, HYOU1, IDH2, IDH3B, IGF2BP1, IGF2BP3, IGHV3-13, IGHV3-20, IGHV3-21, IGHV3-23, IGHV3-30, IGHV3-30-3, IGHV3-30-5, IGHV3-33, IGHV3-43, IGHV3-53, IGHV3-64, IGHV3-64D, IGHV3-66,
IGHV3-74, IGHV3-9, IGHV3OR16-10, IGHV3OR16-8, IGHV6-1, ILF2, ILF3, ILKAP, IMMT, IMPA1, IMPDH2, IPO5, IPO7, IQGAP1, ITPA, JCHAIN, JUP, KHDRBS1, KHSRP, KIF5B, KLC1, KMT2C, KPNB1, KRT18, KRT5,
KRT8, L1TD1, LAMTOR5, LAP3, LASP1, LCTL, LMNB1, LMNB2, LONP1, LRPPRC, LRRC59, LSM2, LTA4H, LUC7L2, MAGEB1, MAGEB2, MAGEB4, MAGOHB, MALRD1, MAPRE1, MARCKS, MARCKSL1, MAT2A, MATR3, MCM3,
MCM6, MCM7, MDH1, MDH2, METAP1, MGST1, MIF, MRPL12, MRPS23, MRPS35, MSI2, MTAP, MTHFD2, MTPN, MYDGF, MYL12A, MYL12B, NAA10, NACA, NANS, NAP1L1, NAP1L4, NASP, NDUFA5, NDUFA8,
NDUFAF4, NDUFS1, NDUFV1, NME1, NMT1, NONO, NPC2, NPEPPS, NPM3, NQO1, NSFL1C, NUCLEOLIN, NUDC, NUDT21, NUDT5, OAT, OLA1, OSTC, OTUB1, OXSR1, PA2G4, PABPC1, PABPC3, PABPN1, PAFAH1B2,
PAICS, PAK2, PCBP1, PCBP2, PCK2, PCNA, PDCD5, PDCD6IP, PDIA4, PDIA6, PDLIM1, PDLIM5, PDP1, PFDN2, PFDN4, PFDN5, PFDN6, PFKP, PGAM1, PGAM4, PGD, PGM3, PHB2, PHGDH, PLIN3,
PLS3, PMPCB, PNP, POLA1, POLR2E, PPA1, PPA2, PPIB, PPID, PPP1CC, PRDX3, PRDX4, PRDX5, PRDX6, PREP, PRKCSH, PRKDC, PRMT1, PRPF19, PRPF31, PRPS1, PSAP, PSAT1, PSMC1, PSMC3,
PSMC4, PSMC5, PSMC6, PSMD1, PSMD11, PSMD13, PSMD14, PSMD2, PSMD3, PSMD4, PSMD6, PSMD8, PSME1, PSME2, PSME3, PSPC1, PTGES3, PTMS, PTRH2, PUF60, PUS7, PYCR1, QDPR, RAB11A, RAB1A,
RAB2A, RAB44, RAD23B, RALY, RAN, RANBP1, RANBP2, RANBP3, RANGAP1, RAP1A, RBBP4, RBBP7, RBM3, RBMX, RBP1, RCC2, RCN1, RFC4, RHOA, RNH1, RPA3, RPL10A, RPL11, RPL12, RPL13A,
RPL14, RPL15, RPL17, RPL18, RPL18A, RPL21, RPL22, RPL23, RPL23A, RPL24, RPL27, RPL28, RPL29, RPL3, RPL30, RPL31, RPL32, RPL34, RPL36A, RPL37A, RPL37AP8, RPL38, RPL4, RPL5, RPL6,
RPL7, RPL7A, RPL8, RPL9, RPLP1, RPLP2, RPN1, RPN2, RPRD1B, RPS10, RPS13, RPS14, RPS15A, RPS16, RPS17, RPS18, RPS19, RPS2, RPS20, RPS21, RPS23, RPS24, RPS25, RPS26, RPS26P11,
RPS27, RPS28, RPS3, RPS4X, RPS5, RPS6, RPS8, RPS9, RPSA, RPSA2, RRM1, RSL1D1, RTCB, RUVBL1, RUVBL2, S100A10, S100A13, S100A4, SAA1, SAA2, SAE1, SAFB, SAP18, SARNP, SART1,
SCP2, SDHA, SEC23A, SERPINB1, SERPINB6, SERPINB9, SERPINH1, SET, SETSIP, SF3A1, SF3A3, SF3B1, SF3B4, SFPQ, SGTA, SH3BGRL3, SHMT2, SLC25A3, SLC25A5, SLC3A2, SLIRP, SMU1, SND1, SNRNP200, SNRPD1,
SNRPD2, SNRPD3, SNRPF, SNRPG, SNRPGP15, SNRPN, SNURF, SOD1, SOD2, SPTAN1, SPTBN1, SQSTM1, SRP14, SRP72, SRP9, SRSF3, SRSF9, SSB, SSBP1, ST13, ST13P4, ST13P5, STIP1, STMN1, STMN2,
STOML2, STRAP, SUGT1, SUMO2, SYAP1, SYNCRIP, TAF15, TAGLN2, TALDO1, TARDBP, TBCA, TCP1, TFG, THRAP3, TIMM50, TMED10, TMED2, TMPO, TMSB10, TOMM40, TP53I11, TPD52, TPD52L2, TPM4, TPR,
TPT1, TPT1P8, TRAP1, TRIM28, TRMT10C, TTLL12, TUBA1B, TUBA1C, TUBB2A, TUBB3, TUBB6, TUFM, TWF1, TWF2, TXNDC12, TXNDC17, TXNDC5, U2AF1, U2AF2, UBA1, UBAP2L, UBB, UBE2I, UBE2N, UBE2NL,
UBQLN1, UCHL1, UGDH, UGGT1, UPF1, UQCRC1, UQCRC2, UQCRH, UQCRHL, UROC1, USP14, UTP15, VAPA, VBP1, VDAC2, VDAC3, VIL1, VPS35, VWA3B, WDR1, WDR12, XPO1, XRCC6, YBX1, YBX3,
YWHAH
